Organism: Mus musculus
Source: miEAA, miRPathDB GO Molecular function mature

microRNAs (1):
- mmu-miR-501-5p

microRNA set: scavenger receptor activity
